KASUMI6
Homo sapiens, Harmonizome dataset CCLE Cell Line Gene Mutation Profiles

disease: acute myeloid leukemia, subtype M2 (Cell Line Ontology, CLO_0007072)

Set type: cell line
Association: gene-cell line associations by mutation of gene in cell line
Measurement: gene mutation by hybrid capture sequencing

Genes (80):
COQ8A TIE1 RPS6KB1 DACH1 PMS1 FGFR3 SPEN PAX3 MEF2A HNF1A AURKC AKAP12 VEGFC CARD14 CLTCL1 VPS13B CSPG4 TEC SEPTIN9 STK31 ITPR2 PINK1 NPAT BIRC2 GRIA3
TRPS1 UBE3B PDE4DIP KLK7 PDK4 RECQL4 SLC6A8 PIK3R4 MCL1 MERTK NOS2 TP53 NCAM1 ASPH CHD1 MYH1 ADAM28 MAP2K6 PRKDC SET MYLK TP63 MAML2 MAP2K1 GLI2
IL1B KMT2C MAP3K1 RPGRIP1 TPO NR1H2 ROBO2 CEBPA TTN RGS22 MYH11 WT1 EPHA6 WNK4 HERC2 MAML3 PPP3R1 RPS6KA5 ETV1 PIP4K2C MAP3K14 ILK ADGRG4 CDK10 MLLT6
STK25 FN1 RAPGEF2 NPRL2 EPHA10
